mmu-miR-1929-5p
Mus musculus, Enrichr library miRTarBase 2017

Set type: experimentally supported targets of a microRNA
Resource: http://mirtarbase.mbc.nctu.edu.tw/

Genes (18):
C21ORF140, Ccdc157, Cep97, Cyb5d2, Dll1, Dll3, Gask1b, Hmgb2, Nacc2, Nphs1, Pbx1, Pfkfb2, Rgs17, Rnd1, Xpo7, Zfp263, ZNF3, Zyg11b
